# CRTC1

Organism: Homo sapiens
Source: miEAA, miRTarBase mature

microRNAs (26):
hsa-miR-125b-5p, hsa-miR-132-3p, hsa-miR-1470, hsa-miR-212-3p, hsa-miR-3120-3p, hsa-miR-3183, hsa-miR-324-5p, hsa-miR-3667-5p, hsa-miR-3675-3p, hsa-miR-3945, hsa-miR-4253, hsa-miR-451b, hsa-miR-4638-3p, hsa-miR-4667-3p, hsa-miR-4696, hsa-miR-4723-3p, hsa-miR-4787-3p, hsa-miR-5193, hsa-miR-520f-5p, hsa-miR-541-3p, hsa-miR-6134, hsa-miR-654-5p, hsa-miR-6769b-3p, hsa-miR-6845-3p, hsa-miR-6862-5p,
hsa-miR-7111-3p
